abnormal midbrain development
Mus musculus, Mouse Genome Informatics, Mammalian Phenotype annotations of single-gene genotypes

anomaly in the formation of or the patterning of the part of the brainstem developing from the middle of the three primary cerebral vesicles of the embryo

Identifier: MP:0003864
Synonyms: abnormal mesencephalon development
Parent terms: is a abnormal brain development
Child terms with annotated genes: abnormal cranial flexure morphology (9)

Genes whose perturbation gives this phenotype (55):
- Slc39a4 (solute carrier family 39 (zinc transporter), member 4): Slc39a4<tm1.1(KOMP)Wtsi>/Slc39a4<+>
- Ift88 (intraflagellar transport 88): Ift88<tm1Rpw>/Ift88<tm1Rpw> PMID:10804177
- Vangl2 (VANGL planar cell polarity 2): Vangl2<Lp>/Vangl2<Lp> PMID:4477997
- Glmn (glomulin, FKBP associated protein): Glmn<em1(IMPC)Bay>/Glmn<em1(IMPC)Bay>
- Atp1b3 (ATPase, Na+/K+ transporting, beta 3 polypeptide): Atp1b3<em1(IMPC)Bay>/Atp1b3<em1(IMPC)Bay>
- Ndufaf8 (NADH:ubiquinone oxidoreductase complex assembly factor 8): Ndufaf8<em1(IMPC)Bay>/Ndufaf8<em1(IMPC)Bay>
- Actr5 (ARP5 actin-related protein 5): Actr5<tm2b(EUCOMM)Wtsi>/Actr5<tm2b(EUCOMM)Wtsi>
- Faf2 (Fas associated factor family member 2): Faf2<em1(IMPC)Mbp>/Faf2<em1(IMPC)Mbp>
- Ssbp3 (single-stranded DNA binding protein 3): Ssbp3<Tg(SOD1)1Hssk>/Ssbp3<Tg(SOD1)1Hssk> PMID:15857913
- Ankmy2 (ankyrin repeat and MYND domain containing 2): Ankmy2<em1(IMPC)Bay>/Ankmy2<em1(IMPC)Bay>
- Ppp1r35 (protein phosphatase 1, regulatory subunit 35): Ppp1r35<tm1.1(KOMP)Vlcg>/Ppp1r35<tm1.1(KOMP)Vlcg>
- Pole2 (polymerase (DNA directed), epsilon 2 (p59 subunit)): Pole2<em1(IMPC)Mbp>/Pole2<+>
- Sptan1 (spectrin alpha, non-erythrocytic 1): Sptan1<em1(IMPC)Mbp>/Sptan1<em1(IMPC)Mbp>
- Rest (RE1-silencing transcription factor): Rest<tm1And>/Rest<tm1And> PMID:9771705
- Nr6a1 (nuclear receptor subfamily 6, group A, member 1): Nr6a1<tm1b(EUCOMM)Wtsi>/Nr6a1<tm1b(EUCOMM)Wtsi>
- Rgl1 (ral guanine nucleotide dissociation stimulator,-like 1): Rgl1<em1(IMPC)Mbp>/Rgl1<em1(IMPC)Mbp>
- Tmem67 (transmembrane protein 67): Tmem67<tm1Dgen>/Tmem67<tm1Dgen> PMID:23283079
- Bmp4 (bone morphogenetic protein 4): Bmp4<tm1b(EUCOMM)Hmgu>/Bmp4<tm1b(EUCOMM)Hmgu>
- Uqcc3 (ubiquinol-cytochrome c reductase complex assembly factor 3): Uqcc3<em1(IMPC)Bay>/Uqcc3<em1(IMPC)Bay>
- Slc35b4 (solute carrier family 35, member B4): Slc35b4<tm1.1(KOMP)Vlcg>/Slc35b4<tm1.1(KOMP)Vlcg>
- Chchd1 (coiled-coil-helix-coiled-coil-helix domain containing 1): Chchd1<tm1.1(KOMP)Vlcg>/Chchd1<tm1.1(KOMP)Vlcg>
- Lipt2 (lipoyl(octanoyl) transferase 2 (putative)): Lipt2<em1(IMPC)Bay>/Lipt2<em1(IMPC)Bay>
- Alg10 (ALG10 alpha-1,2-glucosyltransferase): Alg10b<tm1.1(KOMP)Vlcg>/Alg10b<tm1.1(KOMP)Vlcg>
- Got2 (glutamatic-oxaloacetic transaminase 2, mitochondrial): Got2<em1(IMPC)Mbp>/Got2<em1(IMPC)Mbp>
- Nr4a2 (nuclear receptor subfamily 4, group A, member 2): Nr4a2<tm1Omc>/Nr4a2<tm1Omc> PMID:9520484; Nr4a2<tm1Omc>/Nr4a2<+> PMID:10506516
- Ctbp2 (C-terminal binding protein 2): Ctbp2<Gt(ROSA61)Sor>/Ctbp2<Gt(ROSA61)Sor> PMID:12101226
- Ipo9 (importin 9): Ipo9<em1(IMPC)Bay>/Ipo9<em1(IMPC)Bay>
- Gbx2 (gastrulation brain homeobox 2): Gbx2<tm1.1Mrt>/Gbx2<tm1.1Mrt> PMID:9247335
- Ndufb5 (NADH:ubiquinone oxidoreductase subunit B5): Ndufb5<em1(IMPC)Bay>/Ndufb5<em1(IMPC)Bay>
- Mid1 (midline 1): Mid1<tm1Mero>/Y PMID:20181585
- Mdh2 (malate dehydrogenase 2, NAD (mitochondrial)): Mdh2<em1(IMPC)Bay>/Mdh2<em1(IMPC)Bay>
- Wnt1 (WNT family member 1): Wnt1<tm1Brd>/Wnt1<tm1Brd> PMID:2205396
- Tcof1 (treacle ribosome biogenesis factor 1): Tcof1<tm1Mjd>/Tcof1<+> PMID:10888597
- Egr1 (early growth response 1): Egr1<tm1b(NCOM)Mfgc>/Egr1<tm1b(NCOM)Mfgc>
- Pcgf1 (polycomb group ring finger 1): Pcgf1<tm1.1(KOMP)Vlcg>/Pcgf1<tm1.1(KOMP)Vlcg>
- Pigq (phosphatidylinositol glycan anchor biosynthesis, class Q): Pigq<tm2b(EUCOMM)Wtsi>/Pigq<tm2b(EUCOMM)Wtsi>
- Ift52 (intraflagellar transport 52): Ift52<em1(IMPC)Bay>/Ift52<em1(IMPC)Bay>
- Pcnp (PEST proteolytic signal containing nuclear protein): Pcnp<em1(IMPC)Mbp>/Pcnp<em1(IMPC)Mbp>
- Sass6 (SAS-6 centriolar assembly protein): Sass6<em1(IMPC)Bay>/Sass6<em1(IMPC)Bay>
- Hibch (3-hydroxyisobutyryl-Coenzyme A hydrolase): Hibch<em1(IMPC)Tcp>/Hibch<em1(IMPC)Tcp>; Hibch<em1(IMPC)Tcp>/Hibch<+>
- Pax3 (paired box 3): Pax3<Sp>/Pax3<Sp> PMID:4826095
- Junb (jun B proto-oncogene, AP-1 transcription factor subunit): Junb<tm1b(EUCOMM)Hmgu>/Junb<tm1b(EUCOMM)Hmgu>
- Grhl2 (grainyhead like transcription factor 2): Grhl2<em1(IMPC)Mbp>/Grhl2<em1(IMPC)Mbp>
- Otx2 (orthodenticle homeobox 2): Otx2<tm2(Otx1)Sia>/Otx2<tm2(Otx1)Sia> PMID:9895322; Otx2<tm5(OTX2)Asim>/Otx2<tm5(OTX2)Asim> PMID:11731460; Otx2<tm1(OTX1)Asim>/Otx2<tm1(OTX1)Asim> PMID:9811592; 4 more
- Sufu (SUFU negative regulator of hedgehog signaling): Sufu<tm1Rto>/Sufu<tm1Rto> PMID:16459298; Sufu<tm1b(KOMP)Wtsi>/Sufu<tm1b(KOMP)Wtsi>
- Rad9a (RAD9 checkpoint clamp component A): Rad9a<tm1.1(KOMP)Wtsi>/Rad9a<tm1.1(KOMP)Wtsi>
- Slc30a9 (solute carrier family 30 (zinc transporter), member 9): Slc30a9<em1(IMPC)Bay>/Slc30a9<em1(IMPC)Bay>
- Dsp (desmoplakin): Dsp<em1(IMPC)Mbp>/Dsp<em1(IMPC)Mbp>
- Creld1 (cysteine-rich with EGF-like domains 1): Creld1<tm1.1Chlm>/Creld1<tm1.1Chlm> PMID:25328912
- Gnb1l (guanine nucleotide binding protein (G protein), beta polypeptide 1-like): Gnb1l<em1(IMPC)Tcp>/Gnb1l<+>
- Ift43 (intraflagellar transport 43): Ift43<tm1b(EUCOMM)Hmgu>/Ift43<tm1b(EUCOMM)Hmgu>
- Uggt1 (UDP-glucose glycoprotein glucosyltransferase 1): Uggt1<em1(IMPC)Mbp>/Uggt1<em1(IMPC)Mbp>
- Rybp (RING1 and YY1 binding protein): Rybp<tm1Nisa>/Rybp<+> PMID:16055728
- Fhod3 (formin homology 2 domain containing 3): Fhod3<em1(IMPC)Mbp>/Fhod3<em1(IMPC)Mbp>
- En1 (engrailed 1): En1<tm1Alj>/En1<tm1Alj> PMID:7925010

Further genes annotated to more specific terms (6):
- Ttbk2 (tau tubulin kinase 2)
- Ift57 (intraflagellar transport 57)
- C2cd3 (C2 calcium-dependent domain containing 3)
- Apaf1 (apoptotic peptidase activating factor 1)
- Intu (inturned planar cell polarity protein)
- Erbb3 (erb-b2 receptor tyrosine kinase 3)
